Organism: Mus musculus
Source: miEAA, miRTarBase mature

microRNAs (1):
mmu-miR-149-5p

microRNA set: Usp48
